Relations of Homo sapiens MFSD3 in curated interaction databases, through Pathway Commons

MFSD3 interacts with APPBP2 (IntAct/BioGRID/HPRD) [PMID 16189514]; AQP6 (IntAct/BioGRID) [PMID 32296183]; ARMC6 (BioGRID) [PMID 33961781]; CLEC2D (BioGRID) [PMID 33961781]; DPAGT1 (IntAct/BioGRID) [PMID 21988832]; GPR35 (BioGRID) [PMID 33961781]; ICAM2 (BioGRID) [PMID 33961781]; KLRB1 (BioGRID) [PMID 33961781]; KRTAP10-6 (IntAct/BioGRID) [PMID 32296183]; MDFI (IntAct/BioGRID/HPRD) [PMID 16189514]; MFSD4A (BioGRID) [PMID 33961781]; MMGT1 (IntAct/BioGRID) [PMID 32296183]; NMRAL1 (BioGRID) [PMID 31796584]; PCDHGC3 (IntAct/BioGRID) [PMID 21988832]; PTAFR (IntAct/BioGRID) [PMID 28298427]; SLC22A9 (BioGRID) [PMID 33961781]; SLC7A8 (IntAct/BioGRID) [PMID 32296183]; UBE2J1 (IntAct/BioGRID) [PMID 32296183].